carnosine metabolic process
Dictyostelium discoideum, Gene Ontology annotations

The chemical reactions and pathways involving the dipeptide beta-alanyl-L-histidine (carnosine).

Identifier: GO:0035498
Synonyms: carnosine metabolism
Parent terms: is a amino acid metabolic process; is a carboxylic acid metabolic process
Aspect: biological process
Evidence codes: ISS sequence or structural similarity

Genes annotated directly (1):
- DDB_G0282239 (N2227-like domain-containing protein): involved in, ISS
